# Golgi localization

Organism: Homo sapiens
Source: miEAA, miRPathDB GO Biological process mature

microRNAs (2):
- hsa-miR-1-3p
- hsa-miR-493-3p
